GO term: calcium channel activity
Species: Danio rerio
Database: Gene Ontology annotations
Description: Enables the energy-independent facilitated diffusion of a calcium ion through a transmembrane aqueous pore or channel.
Identifier: GO:0005262
Parent terms: is a monoatomic cation channel activity; is a calcium ion transmembrane transporter activity
Child terms with annotated genes: voltage-gated calcium channel activity (38); store-operated calcium channel activity (7); ligand-gated calcium channel activity (14)
Aspect: molecular function
Evidence codes: IBA biological aspect of ancestor; IDA direct assay; IEA electronic annotation; IMP mutant phenotype; ISS sequence or structural similarity; TAS traceable author statement

Genes annotated directly (8):
- pkd2 (polycystic kidney disease 2): enables, ISS
- tmc1 (transmembrane channel-like 1): enables, ISS
- tmc2a (transmembrane channel-like 2a): enables, ISS
- trpm2 (transient receptor potential cation channel, subfamily M, member 2): enables, IDA PMID:35634784
- trpv6 (transient receptor potential cation channel, subfamily V, member 6): enables, IDA PMID:21670068; IMP PMID:21670068; IDA PMID:31526479; IEA; 1 more
- tmco1 (transmembrane and coiled-coil domains 1): enables, IEA; ISS; IBA
- ryr2a (ryanodine receptor 2a (cardiac)): enables, TAS (part of smoothened signaling pathway; part of neural tube patterning) PMID:29754802; IEA
- mcu (mitochondrial calcium uniporter): enables, ISS; IBA

Genes annotated directly: enables, IEA (19):
- itpr1a (inositol 1,4,5-trisphosphate receptor, type 1a)
- itpr1b (inositol 1,4,5-trisphosphate receptor, type 1b)
- itpr2 (inositol 1,4,5-trisphosphate receptor, type 2)
- itpr3 (inositol 1,4,5-trisphosphate receptor, type 3)
- ryr1a (ryanodine receptor 1a (skeletal))
- ryr1b (ryanodine receptor 1b (skeletal))
- ryr2b (ryanodine receptor 2b (cardiac))
- ryr3 (ryanodine receptor 3)
- trpc2a (transient receptor potential cation channel subfamily C member 2a)
- trpc3 (transient receptor potential cation channel, subfamily C, member 3)
- trpc4a (transient receptor potential cation channel, subfamily C, member 4a)
- trpc4b (transient receptor potential cation channel, subfamily C, member 4b)
- trpc5a (transient receptor potential cation channel, subfamily C, member 5a)
- trpc5b (transient receptor potential cation channel, subfamily C, member 5b)
- trpc6a (transient receptor potential cation channel, subfamily C, member 6a)
- trpc6b (transient receptor potential cation channel, subfamily C, member 6b)
- trpc7a (transient receptor potential cation channel, subfamily C, member 7a)
- trpc7b (transient receptor potential cation channel, subfamily C, member 7b)
- trpm5 (transient receptor potential cation channel, subfamily M, member 5)

Genes annotated directly: enables, IBA (16):
- faim2b (Fas apoptotic inhibitory molecule 2b)
- grinab (glutamate ionotropic receptor NMDA type subunit associated protein 1b)
- pkd1l3 (polycystic kidney disease 1-like 3)
- pkd2l1 (polycystic kidney disease 2-like 1)
- si:ch211-284o19.8 (si:ch211-284o19.8)
- slc24a1 (solute carrier family 24 member 1)
- slc24a2b (solute carrier family 24 member 2b)
- slc24a3 (solute carrier family 24 member 3)
- slc24a4a (solute carrier family 24 member 4a)
- slc24a4b (solute carrier family 24 member 4b)
- tmbim1a (transmembrane BAX inhibitor motif containing 1a)
- tmbim4 (transmembrane BAX inhibitor motif containing 4)
- tmbim6 (transmembrane BAX inhibitor motif containing 6)
- trpm1a (transient receptor potential cation channel, subfamily M, member 1a)
- trpv4 (transient receptor potential cation channel, subfamily V, member 4)
- zgc:110410 (zgc:110410)

Further genes annotated to more specific terms (41):
- cacna1da (calcium voltage-gated channel subunit alpha1 Da)
- cacnb3b (calcium voltage-gated channel auxiliary subunit beta 3b)
- mcoln3a (mucolipin TRP cation channel 3a)
- cacna1sa (calcium voltage-gated channel subunit alpha1 Sa)
- cacna1eb (calcium voltage-gated channel subunit alpha1 Eb)
- tmc2b (transmembrane channel-like 2b)
- cacnb3a (calcium voltage-gated channel auxiliary subunit beta 3a)
- cacng6b (calcium voltage-gated channel auxiliary subunit gamma 6b)
- cacna2d3a (calcium voltage-gated channel auxiliary subunit alpha2delta 3a)
- cacna1bb (calcium voltage-gated channel subunit alpha1 Bb)
- cacnb1 (calcium voltage-gated channel auxiliary subunit beta 1)
- cacna1aa (calcium voltage-gated channel subunit alpha1 Aa)
- cacna1c (calcium voltage-gated channel subunit alpha1 C)
- cacna1ib (calcium voltage-gated channel subunit alpha1 Ib)
- cacng7a (calcium voltage-gated channel auxiliary subunit gamma 7a)
- cacna1hb (calcium voltage-gated channel subunit alpha1 Hb)
- cacng1b (calcium voltage-gated channel auxiliary subunit gamma 1b)
- cacng4b (calcium voltage-gated channel auxiliary subunit gamma 4b)
- cacng8b (calcium voltage-gated channel auxiliary subunit gamma 8b)
- cacng5a (calcium voltage-gated channel auxiliary subunit gamma 5a)
- cacna1fb (calcium voltage-gated channel subunit alpha1 Fb)
- cacna1g (calcium voltage-gated channel subunit alpha1 G)
- cacnb2b (calcium voltage-gated channel auxiliary subunit beta 2b)
- orai1b (ORAI calcium release-activated calcium modulator 1b)
- cacna1fa (calcium voltage-gated channel subunit alpha1 Fa)
- mcoln3b (mucolipin TRP cation channel 3b)
- cacna1ha (calcium voltage-gated channel subunit alpha1 Ha)
- cacna1ia (calcium voltage-gated channel subunit alpha1 Ia)
- cacna1ab (calcium voltage-gated channel subunit alpha1 Ab)
- orai2 (ORAI calcium release-activated calcium modulator 2)
- cacng8a (calcium voltage-gated channel auxiliary subunit gamma 8a)
- cacnb2a (calcium voltage-gated channel auxiliary subunit beta 2a)
- cacna1ea (calcium voltage-gated channel subunit alpha1 Ea)
- mcoln1a (mucolipin TRP cation channel 1a)
- cacna2d2b (calcium voltage-gated channel auxiliary subunit alpha2delta 2b)
- cachd1 (cache domain containing 1)
- cacna1db (calcium voltage-gated channel subunit alpha1 Db)
- grik2 (glutamate ionotropic receptor kainate type subunit 2)
- cacng2b (calcium voltage-gated channel auxiliary subunit gamma 2b)
- cacng3b (calcium voltage-gated channel auxiliary subunit gamma 3b)
- cacna1ba (calcium voltage-gated channel subunit alpha1 Ba)
